GO term: nucleus organization
Species: Saccharomyces cerevisiae S288C
Database: Gene Ontology annotations
Description: A process that is carried out at the cellular level which results in the assembly, arrangement of constituent parts, or disassembly of the nucleus.
Identifier: GO:0006997
Synonyms: nuclear organisation; nuclear organization
Parent terms: is a organelle organization
Child terms with annotated genes: karyogamy (17); nuclear envelope organization (17); nuclear pore organization (21); nucleolus organization (42); nuclear pore localization (10)
Aspect: biological process
Evidence codes: IEA electronic annotation; IGI genetic interaction; IMP mutant phenotype; NAS non-traceable author statement

Genes annotated directly (5):
- TOM1 (E3 ubiquitin-protein ligase TOM1): involved in, IMP PMID:10395901
- GSP2 (Ran GTPase GSP2): involved in, IGI with SRM1 PMID:8455603; IEA
- SRM1 (Ran guanyl-nucleotide exchange factor): involved in, IMP PMID:8455603
- VPS4 (AAA family ATPase VPS4): involved in, NAS PMID:20616062
- GSP1 (Ran GTPase GSP1): involved in, IGI with SRM1 PMID:8455603; IEA

Complexes and other annotated entities (1):
- VPS4 complex: involved in, NAS PMID:20616062

Further genes annotated to more specific terms (99):
CDC14, NIC96, NUP188, ADA2, DOT6, SIN3, POM152, BRR6, SMC4, YCS4, NSI1, VPS60, SPO7, POM34, RPD3, CHM7, PRM3, NUP157, NNT1, ARP6, SAR1, LNP1, TOP1, DYN2, FOB1,
RTN1, SEC13, NPT1, SPT10, GPA1, ESA1, CSM1, KAR5, NUP145, UIP4, CMD1, PNC1, IRS4, ASM4, TOF2, SRC1, SNL1, NUP57, ISW2, SIR2, NUP53, LRS4, TGS1, HST4, NUP192,
HST2, HMO1, KAP95, NUP116, NUP84, KAR4, FUN30, BRL1, SNF7, YCG1, BIK1, KAR2, CIK1, GLE2, KAR1, PRM2, NUP120, YOP1, NET1, POM33, SCC4, NEM1, HEH2, CDC42, NUP133,
SPC110, NUP159, SCC2, APQ12, RRP8, MPS2, SMC2, FUS2, NUP170, SPT21, PAF1, VPS20, JEM1, SET1, ARP10, HST3, NUP85, NDC1, OSH3, KAR3, ZDS2, MPS3, SYH1, JHD2
